# mitochondrial complex IV deficiency, nuclear type 7

Organism: Homo sapiens
Source: GenCC gene-disease validity submissions

Genes (1):
- COX6B1 (cytochrome c oxidase subunit 6B1): strong (autosomal recessive, Labcorp Genetics (formerly Invitae)) PMID:18499082 PMID:22277967; definitive (autosomal recessive, G2P)

Identifier: MONDO:0033637
